# Alsterpaullone 2-Cyanoethyl

Organism: Homo sapiens
Source: DSigDB
Evidence: kinase inhibitor profiling, RBC panel

Targets (15):
- CDK1 (cyclin dependent kinase 1): 9.89% of control activity at 0.5uM
- CDK2 (cyclin dependent kinase 2): 2.93% of control activity at 0.5uM; 13.36% of control activity at 0.5uM
- CDK4 (cyclin dependent kinase 4): 11.76% of control activity at 0.5uM
- CDK5 (cyclin dependent kinase 5): 2.6% of control activity at 0.5uM; 5.79% of control activity at 0.5uM
- CDK6 (cyclin dependent kinase 6): 6.79% of control activity at 0.5uM
- CHEK2 (checkpoint kinase 2): 12.59% of control activity at 0.5uM
- GSK3A (glycogen synthase kinase 3 alpha): 0.8% of control activity at 0.5uM
- GSK3B (glycogen synthase kinase 3 beta): 2.71% of control activity at 0.5uM
- MAP4K2 (mitogen-activated protein kinase kinase kinase kinase 2): 13.97% of control activity at 0.5uM
- MAP4K4 (mitogen-activated protein kinase kinase kinase kinase 4): 6.82% of control activity at 0.5uM
- MAP4K5 (mitogen-activated protein kinase kinase kinase kinase 5): 7.61% of control activity at 0.5uM
- NUAK1 (NUAK family kinase 1): 14.12% of control activity at 0.5uM
- PHKG1 (phosphorylase kinase catalytic subunit gamma 1): 7.72% of control activity at 0.5uM
- RPS6KA6 (ribosomal protein S6 kinase A6): 13.37% of control activity at 0.5uM
- TGFBR2 (transforming growth factor beta receptor 2): 10.12% of control activity at 0.5uM
